# Dilated cardiomyopathy

Organism: Homo sapiens
Source: Enrichr library Rare Diseases AutoRIF ARCHS4 Predictions
Set type: genes associated with a disease
Resource: https://amp.pharm.mssm.edu/geneshot/

Genes (200):
CORO6 LDHD COQ8A SGCG SRL CPT1B NEXN MYOZ2 PRKACA SAMD4A KLHL31 MAPKAPK2 PACSIN3 PLN NKX2-5 ESRRA OGDH MYOCD RPL3L DCAF6 MAP4 NEK7 ITGA7 FHOD3 MB
EHBP1L1 LMOD2 HSPB8 SORBS1 SLC4A3 TSPAN9 ADCY5 DNASE1L1 POPDC1 SPHKAP PDE4DIP SMCO1 SLC25A4 PROB1 MYL4 USP13 PDLIM5 LRRC14B TCAP ANKRD2 ENO3 ASB2 CLIC5 AC013461.1 SYPL2
RYR2 TRIM63 DHRS7C LRRC2 ZDHHC5 CMYA5 RBM24 SYNPO2L TRIP10 KLHL41 DUSP3 MYOM1 ARHGAP10 ITGB1BP2 SPEG ASB10 C10orf71 NRAP APOBEC2 PERM1 SMTNL2 TRIM54 ADPRHL1 MYL9 PRSS44P
ATP2A2 CKM SMYD1 MYH7 MYH6 TACC2 MYO18B MYPN TTN FHL1 GPD1L PDLIM3 PGAM2 YBX3 KLHL38 TNNI3K XIRP1 FYCO1 COX6A2 MYL7 RP11-415I12.2 DLST TMBIM1 PTP4A3 TOM1
CTNNA3 MYO18A ACO2 ALPK2 MYOM3 HADHB ACADVL HSPB6 ALPK3 HRC TNIP1 ADSS1 TNNT2 HHATL PEBP4 HSPB3 CKMT2 DES LAMB2 FABP3 ARHGAP31 SCN5A S100A1 TXLNB RRAD
PALM2AKAP2 HSPB7 PPP1R3C FBXO40 RHOQ TECRL WI2-1896O14.1 LAMA2 TBX5 LIMS2 KIF1C PKP2 PLPP7 LDB3 TRDN ANKRD1 TPM2 MYBPC3 PGM1 MLIP CH17-472G23.4 SVIL SNTA1 TCEA3 FLII
TOM1L2 NFE2L1 CASQ2 HSPB2-C11orf52 ANXA11 MFN2 PLEKHM2 TNNI1 ZBTB47 SYNM SYNPO POPDC2 UNC45B SGCA TNS1 TMEM127 NEBL HJV MYZAP CAST PPP1R12B LRRC39 SMPX XIRP2 NPY6RP
MYOM2 NMRK2 STYXL2 SLC41A1 TNNI3 TNNC1 NUCB1 CSRP3 SH3RF2 FITM1 CYP2J2 PPP1R3A MYL3 JPH2 ACTN2 RPL7P3 KIF13A FHL2 GYS1 OPTN OBSCN TPCN1 PGM5 PRSS42P PALLD
